Organism: Mus musculus
Source: miEAA, GO Annotations indirect mature

microRNAs (2):
- mmu-miR-190a-5p
- mmu-miR-26a-5p

microRNA set: Golgi calcium ion transport (GO:0032472)
